Organism: Drosophila melanogaster
Source: Gene Ontology annotations
Aspect: molecular function
Evidence codes: IBA biological aspect of ancestor; IMP mutant phenotype; ISS sequence or structural similarity

Genes annotated directly (2):
- mtTFB2: enables, ISS; IBA
- TFAM: enables, ISS

Shown not to apply (1):
- mtTFB1: enables, IMP PMID:15749697

GO term: mitochondrial transcription factor activity
Interacting with the mitochondrial promoter DNA to modulate transcription by the mitochondrial RNA polymerase.
Identifier: GO:0034246
Synonyms: mitochondrial polymerase transcription factor activity; mitochondrial RNA polymerase binding promoter specificity activity; mitochondrial RNA polymerase core promoter proximal region sequence-specific DNA binding transcription factor activity; mitochondrial RNA polymerase core promoter sequence-specific DNA binding transcription factor activity; mitochondrial RNA polymerase transcription factor activity, sequence-specific DNA binding; mitochondrial sequence-specific DNA binding transcription factor activity
Parent terms: is a transcription regulator activity
